advanced sleep phase syndrome 4
Xenopus laevis, Alliance of Genome Resources disease annotations

An advanced sleep phase syndrome that has material basis in heterozygous mutation in the TIMELESS gene on chromosome 12q13.

Identifier: DOID:0061006
Synonyms: Advanced Sleep Phase Syndrome 4, Familial; FASPS4
Parent terms: is a advanced sleep phase syndrome
Evidence codes: IEA electronic annotation

Associated genes (2):
- timeless.L (timeless circadian regulator L homeolog): implicated via orthology, IEA based on TIMELESS (Hsa)
- timeless.S (timeless circadian regulator S homeolog): implicated via orthology, IEA based on TIMELESS (Hsa)
